# RNA polymerase II C-terminal domain binding

Organism: Homo sapiens
Source: Gene Ontology annotations
Aspect: molecular function
Evidence codes: IBA biological aspect of ancestor; IDA direct assay; IEA electronic annotation; IPI physical interaction; ISS sequence or structural similarity

Binding to the C-terminal domain (CTD) of the largest subunit of RNA polymerase II. The CTD is comprised of repeats of a heptapeptide with the consensus sequence YSPTSPS. The number of repeats varies with the species and a minimum number of repeats is required for RNAP II function.

Genes annotated directly (7):
- RPRD1B (regulation of nuclear pre-mRNA domain containing 1B): enables, IEA
- RPRD2 (regulation of nuclear pre-mRNA domain containing 2): enables, IEA
- BRD4 (bromodomain containing 4): enables, IDA PMID:22509028
- HNRNPU (heterogeneous nuclear ribonucleoprotein U): enables, ISS; IEA
- SCAF1 (SR-related CTD associated factor 1): enables, IPI with POLR2A PMID:15992770; IBA
- PCIF1 (phosphorylated CTD interacting factor 1): enables, IDA PMID:18294453; IDA PMID:30467178; IEA
- RPRD1A (regulation of nuclear pre-mRNA domain containing 1A): enables, IEA

Further genes annotated to more specific terms (3):
SCAF4 SCAF8 LEO1

Identifier: GO:0099122
Synonyms: RNAP II C-terminal binding
Parent terms: is a RNA polymerase II complex binding
Child terms with annotated genes: RNA polymerase II C-terminal domain phosphoserine binding (4)
